microRNA set: MBD3
Species: Homo sapiens
Database: miEAA, miRTarBase mature

microRNAs (45):
hsa-miR-124-3p, hsa-miR-1262, hsa-miR-1288-5p, hsa-miR-147b-3p, hsa-miR-1914-5p, hsa-miR-19a-3p, hsa-miR-19b-3p, hsa-miR-3120-5p, hsa-miR-3154, hsa-miR-323a-5p, hsa-miR-339-5p, hsa-miR-346, hsa-miR-3672, hsa-miR-4252, hsa-miR-4288, hsa-miR-4421, hsa-miR-4446-3p, hsa-miR-4504, hsa-miR-4675, hsa-miR-4701-3p, hsa-miR-4741, hsa-miR-4746-3p, hsa-miR-4793-3p, hsa-miR-5001-3p, hsa-miR-508-5p,
hsa-miR-5586-3p, hsa-miR-5699-3p, hsa-miR-574-5p, hsa-miR-632, hsa-miR-6512-3p, hsa-miR-661, hsa-miR-6720-5p, hsa-miR-6736-5p, hsa-miR-6742-3p, hsa-miR-6748-3p, hsa-miR-6776-5p, hsa-miR-6801-5p, hsa-miR-6811-3p, hsa-miR-6849-3p, hsa-miR-6864-3p, hsa-miR-6867-5p, hsa-miR-766-3p, hsa-miR-7703, hsa-miR-873-3p, hsa-miR-877-3p
